Prolactinoma
Homo sapiens, DisGeNET, all sources

UMLS: C0033375
Class: Neoplastic Process

Score 0.3 or more (6):
- MEN1 (menin 1)
- AIP (AHR interacting HSP90 co-chaperone)
- PRL (prolactin)
- BMP4 (bone morphogenetic protein 4)
- CEBPD (CCAAT enhancer binding protein delta)
- CDH23 (cadherin related 23)

Score 0.1 to 0.3 (12):
- MYC (MYC proto-oncogene, bHLH transcription factor)
- NPY5R (neuropeptide Y receptor Y5)
- CDKN1B (cyclin dependent kinase inhibitor 1B)
- CDKN1A (cyclin dependent kinase inhibitor 1A)
- PRKAR1A (protein kinase cAMP-dependent type I regulatory subunit alpha)
- GPR101 (G protein-coupled receptor 101)
- CDKN2B (cyclin dependent kinase inhibitor 2B)
- CDKN2C (cyclin dependent kinase inhibitor 2C)
- DRD2 (dopamine receptor D2)
- ESR1 (estrogen receptor 1)
- GH1 (growth hormone 1)
- LRP2 (LDL receptor related protein 2)

Score below 0.1, mostly text-mined (169):
POMC SST HMGA2 TGFB1 IGF1 POU1F1 PRLR BRD2 SSTR5 TP53 VEGFA EGFR ERBB2 SMAD3 SLC20A1 AKT1 CCND1 FGF2 FGF4 FLNA MMP9 NGF NGFR PCNA PTPRF
SOX2 SSTR1 TNFSF11 PTTG1 CIB1 MIR93 ALDH1A1 APCS ARRB2 AVP BTF3P11 CA1 CDH1 CDKN2A CHGA CRABP1 CYP19A1 E2F1 EGR1 EIF4EBP1 EPHB2 ERBB3 ERBB4 FGFR1 FOXO1
FOS MTOR FSHB GAPDH GDNF GHRHR GNAS GSTM1 MSH6 NRG1 MR1 HPGD HTN3 IFI27 IHH IL6 IL6ST EIF6 KLK1 LGALS3 LHB LIF LIFR SMAD7 SMCP
MDM2 MGMT MITF MKI67 MMP2 MYCN NEUROD1 GNE NMB NOTCH1 NPY NTRK1 OMP TNFRSF11B CNTN3 PDGFA PIK3CA PIK3CB PIK3CD PIK3CG PITX2 POU5F1 PPARA PPARG PRB3
MAPK1 PSMD9 PTGS2 RXRG SDHA SDHB SI SKP2 SNAP25 SSTR2 STAT5A STAT5B SULT2A1 TGFB3 TGFBR2 TGM2 TH TPT1 TRH TRHR TYRP1 XBP1 PRDM2 FGF23 MGAM
USP14 PREB LRPPRC ATG7 ZNRD2 DCTN6 RIPK3 ESM1 POU6F2 KLRK1 MPRIP PADI4 RWDD3 ERAL1 MLH3 MACROD1 TMED7 HSD17B7 MOCOS ZC4H2 NPDC1 NDRG2 MIB1 QTRT1 RERG
TMEM67 CLRN1-AS1 ACVR1C PGAM5 MLKL RPSAP52 STH TICAM2 MIR136 MIR137 MIR145 POU5F1P3 POU5F1P4 MIR671 MIR1299 TMED7-TICAM2 KLRC4-KLRK1 H3P23 H3P10
